eosinophilic esophagitis
Homo sapiens, Rat Genome Database disease ontology annotations

An esophagitis characterized by inflammation involving eosinophils located in esophagus.

Identifier: DOID:13922
Synonyms: EE; EOE1; EOE2; Eosinophilic Chronic Esophagitides; Eosinophilic Chronic Esophagitis; Eosinophilic Esophagitides
Parent terms: is a esophagitis; is a Eosinophilia; is a Immediate Hypersensitivity
Evidence codes: EXP inferred from experiment; IAGP association of genotype and phenotype; IDA direct assay; IEP expression pattern; ISO sequence orthology

Genes annotated directly (14):
- CD40LG (CD40 ligand): IEP PMID:21211656
- CCR3 (C-C motif chemokine receptor 3): ISO PMID:1316818
- ANKRD11 (ankyrin repeat domain 11): IAGP from ClinVar
- TGFB1 (transforming growth factor beta 1): IDA PMID:24486052
- ANG (angiogenin): IEP PMID:22331014
- PECAM1 (platelet and endothelial cell adhesion molecule 1): IEP PMID:22331014
- ABCG5 (ATP binding cassette subfamily G member 5): IAGP from ClinVar PMID:25741868
- CAPN14 (calpain 14): EXP from CTD PMID:25017104; IAGP PMID:25407941; IEP PMID:25017104
- CYP2C19 (cytochrome P450 family 2 subfamily C member 19): treatment, IAGP PMID:26416193
- ANKRD27 (ankyrin repeat domain 27): IAGP PMID:25407941
- ZMYND11 (zinc finger MYND-type containing 11): IAGP from ClinVar PMID:25217958
- TSLP (thymic stromal lymphopoietin): EXP from CTD PMID:20208534
- IL5 (interleukin 5): ISO PMID:23161496
- CCL26 (C-C motif chemokine ligand 26): IEP PMID:24704289 | treatment, IDA PMID:18844613
